Organism: Homo sapiens
Source: Enrichr library Orphanet Augmented 2021
Set type: genes associated with a disease
Resource: http://www.orphadata.org/

Genes (101):
AC005154, ADCY4, ADHFE1, ADORA3, AMY2B, ATG16L2, C1orf162, C1QA, C1QB, CALCOCO1, CAPN3, CASP1, CBX7, CD163, CD300A, CD4, CD74, CD86, CD93, CFLAR, CIITA, CSF1R, CSF2RB, CSF3R, CTSS,
CX3CR1, CYBB, CYTH4, DGLUCY, DNAH1, EZH1, FCGR2B, FCGR2C, FCGR3A, FGD2, FGL2, FGR, FOLR2, FYB1, GANC, GAS7, GIMAP4, GIMAP5, GIMAP6, GIMAP8, GOLGA8N, HBB, HK3, HSPA7, IKBKB,
IL16, IRAG2, ITGAM, ITGAX, ITIH4, JAML, KAT2B, LCP2, LILRB2, LILRB4, LRRK2, LY86, LYST, MBP, MNDA, MPEG1, MS4A14, MS4A4A, MS4A6A, MS4A7, MTMR10, MYO15B, MYOM1, N4BP2L1, NCF4,
P2RX7, PARVG, PECAM1, PLEK, PLXNC1, PTK2B, PTPRC, RASSF4, RNASE6, SASH3, SEC31B, SIGLEC1, SIGLEC9, SLA, SPI1, STAB1, STAT2, TAGAP, TLR1, TMEM273, TNFRSF14, TYROBP, UBA7, VSIG4, WDFY4,
XAF1

Gene set: Calpain-3-related  limb-girdle muscular dystrophy R1 ORPHA:267
